Organism: Homo sapiens
Source: Enrichr library DisGeNET
Set type: genes associated with a disease
Resource: https://www.disgenet.org

Genes (18):
ACTC1, B3GLCT, CDH11, COL4A1, COMP, CYP1B1, DGCR6, FOXC1, FOXE3, GRM5, IL18, MSX1, PITX2, PITX3, PTEN, STX18, TLL1, WNT1

Set: Aortopulmonary Septal Defect
